TGFBR1
Homo sapiens, Harmonizome dataset Kinase Library Serine Threonine Kinome Atlas

transforming growth factor, beta receptor 1. The protein encoded by this gene forms a heteromeric complex with type II TGF-beta receptors when bound to TGF-beta, transducing the TGF-beta signal from the cell surface to the cytoplasm. The encoded protein is a serine/threonine protein kinase. Mutations in this gene have been associated with Loeys-Dietz aortic aneurysm syndrome (LDAS). Multiple transcript variants encoding different isoforms have been found for this gene. [provided by RefSeq, Aug 2008] (NCBI Entrez Gene Database, 7046)

Set type: kinase
Association: substrate-kinase associations from high-thorughput phosphoproteomics data
Measurement: protein phosphorylation by PSPA

Genes (100):
EIF5B EIF2B5 MYBL2 CLNS1A DNAJC2 NUCLEOLIN MIER1 DIS3L2 ERBIN NPHP1 WASHC2A SUPT6H NEK1 NPM3 TUBB3 TUBB1 HP1BP3 CHGB MICALL2 G3BP2 FTO EHD2 PRMT6 CTR9 CLGN
SMARCA2 STIMATE HNF1B STRN4 PRPF38A KAT6A BZW1 BZW2 ZCRB1 FAM13A HTATSF1 BRMS1 WBP11 PABPC1L2B SMARCA4 POLR2M ANKHD1 CCDC97 ARID4A ZNF777 SF3A1 SLC9A5 IRAG1 TRIP12 NOM1
TCOF1 ENOX2 GCOM1 MYBBP1A HDAC6 XPC NOP2 NACA2 COIL NEK3 DEK SLC4A1AP ISY1 KRI1 CADPS2 PCNP G3BP1 SKA3 NUCKS1 NACA ANTXR1 ZEB1 STIMATE-MUSTN1 TYSND1 LIG1
PRPF3 NES CPSF3 MTRES1 TJP1 CTDP1 EIF4G3 EIF4G2 STK3 STK4 SENP6 PELP1 U2SURP BRF1 GPAM TFIP11 QSER1 PURB LAT2 GPATCH11 MDN1 HIRIP3 NEMF EIF1AD FBLN2
